Organism: Rattus norvegicus
Source: Rat Genome Database disease ontology annotations
Evidence codes: ISO sequence orthology

Genes annotated directly (1):
- Mcat (malonyl-CoA-acyl carrier protein transacylase): ISO from OMIM; ISO from ClinVar PMID:25741868

Disease: Optic Atrophy 15
Optic atrophy caused by homozygous or compound heterozygous mutation in the MCAT gene on chromosome 22q13.
Identifier: DOID:9006410
Synonyms: MCAT-RELATED CONDITION; OPA15
Parent terms: is a Hereditary Optic Atrophies
